phosphatidylethanolamine
Homo sapiens, Harmonizome dataset GeneRIF Biological Term Annotations

Set type: biological term
Association: gene-biological term associations from literature-supported statements describing functions of genes
Measurement: association by literature curation

Genes (13):
- ABHD4 (abhydrolase domain containing 4, N-acyl phospholipase B)
- APCS (amyloid P component, serum)
- BAX (BCL2 associated X, apoptosis regulator)
- BCL2 (BCL2 apoptosis regulator)
- BID (BH3 interacting domain death agonist)
- CD300A (CD300a molecule)
- GABARAP (GABA type A receptor-associated protein)
- GABARAPL2 (GABA type A receptor associated protein like 2)
- MAP1LC3A (microtubule associated protein 1 light chain 3 alpha)
- NAPEPLD (N-acyl phosphatidylethanolamine phospholipase D)
- STARD10 (StAR related lipid transfer domain containing 10)
- STAT1 (signal transducer and activator of transcription 1)
- STAT2 (signal transducer and activator of transcription 2)
